PD230283
Homo sapiens, Probes & Drugs

Targets (6):
- FFP: biochemical pActivity 4.25
- KMT2A (lysine methyltransferase 2A): biochemical pActivity 4.7
- MEN1 (menin 1): biochemical pActivity 4.7
- NPC1 (NPC intracellular cholesterol transporter 1): biochemical pActivity 5.6
- RAB9A (RAB9A, member RAS oncogene family): biochemical pActivity 5.7
- RORC (RAR related orphan receptor C): biochemical pActivity 7.7
